Organism: Rattus norvegicus
Source: Gene Ontology annotations
Aspect: biological process
Evidence codes: IEA electronic annotation; IMP mutant phenotype; ISO sequence orthology

Genes annotated directly (6):
- Gas5 (growth arrest specific 5): involved in, IMP PMID:30824348
- Gata6 (GATA binding protein 6): involved in, IMP (has input RNAcentral:URS000075B035_10116; occurs in cardiac myoblast; has input RNAcentral:URS0000759D99_10116; occurs in cardiac myoblast; part of positive regulation of cardiac muscle cell apoptotic process) PMID:25950484
- Olr1 (oxidized low density lipoprotein receptor 1): involved in, IMP (has input RNAcentral:URS00004AFF8D_10116; occurs in smooth muscle cell of the pulmonary artery; part of cellular response to hypoxia) PMID:28108289
- Pou2f1 (POU class 2 homeobox 1): involved in, IMP (has input RNAcentral:URS00004AFF8D_10116; occurs in smooth muscle cell of the pulmonary artery; part of cellular response to hypoxia) PMID:28108289
- Pparg (peroxisome proliferator-activated receptor gamma): acts upstream of or within, ISO | involved in, ISO
- Tgfbr1 (transforming growth factor, beta receptor 1): involved in, IMP (has input RNAcentral:URS000075B88C_10116; occurs in epithelial cell; occurs in nephron tubule epithelium; has input RNAcentral:URS000075BC7E_10116; occurs in epithelial cell) PMID:21704009

Genes annotated directly: involved in, IEA; ISO (7):
Ncor2, Ppara, Rara, Smad3, Sox9, Srf, Zfp512b

Genes annotated directly: involved in, ISO (19):
- App (amyloid beta precursor protein)
- Bmp4 (bone morphogenetic protein 4)
- Esr1 (estrogen receptor 1)
- Hdac2 (histone deacetylase 2)
- Hdac4 (histone deacetylase 4)
- Hif1a (hypoxia inducible factor 1 subunit alpha)
- Lilrb4 (leukocyte immunoglobulin like receptor B4)
- Ncor1 (nuclear receptor co-repressor 1)
- Nfatc3 (nuclear factor of activated T-cells 3)
- Nfatc4 (nuclear factor of activated T-cells 4)
- Nfib (nuclear factor I/B)
- Pdgfb (platelet derived growth factor subunit B)
- Pou5f1 (POU class 5 homeobox 1)
- Ppard (peroxisome proliferator-activated receptor delta)
- Rela (RELA proto-oncogene, NF-kB subunit)
- Rest (RE1-silencing transcription factor)
- Tgfb1 (transforming growth factor, beta 1)
- Twist1 (twist family bHLH transcription factor 1)
- Yy1 (YY1 transcription factor)

GO term: negative regulation of miRNA transcription
Any process that stops, prevents or reduces the frequency, rate or extent of microRNA (miRNA) gene transcription.
Identifier: GO:1902894
Synonyms: down regulation of pri-miRNA transcription from RNA polymerase II promoter; down-regulation of pri-miRNA transcription from RNA polymerase II promoter; downregulation of pri-miRNA transcription from RNA polymerase II promoter; negative regulation of microRNA gene transcription; negative regulation of miRNA gene transcription; negative regulation of pri-miRNA transcription by RNA polymerase II
Parent terms: is a negative regulation of DNA-templated transcription; is a regulation of miRNA transcription; is a negative regulation of miRNA metabolic process
Regulates: negatively regulates miRNA transcription
